GOBP_REGULATION_OF_INTESTINAL_LIPID_ABSORPTION
Homo sapiens, MSigDB 2026.2.Hs, GO biological process

regulation of intestinal lipid absorption

Exact source: GO:1904729

Members (9):
- ABCG5 (ATP binding cassette subfamily G member 5)
- ABCG8 (ATP binding cassette subfamily G member 8)
- CLDN15 (claudin 15)
- CLDN2 (claudin 2)
- CYP8B1 (cytochrome P450 family 8 subfamily B member 1)
- ENPP7 (ectonucleotide pyrophosphatase/phosphodiesterase 7)
- LPCAT3 (lysophosphatidylcholine acyltransferase 3)
- PRAP1 (proline rich acidic protein 1)
- SOAT2 (sterol O-acyltransferase 2)
